CAMTA2 (calmodulin binding transcription activator 2)
Homo sapiens, ChEA3 tissue library, muscle

Content: genes co-expressed with the factor in samples of this tissue

Co-expressed genes (300):
WDTC1, TBC1D17, PDE4A, ARAF, CTDNEP1, MAP2K3, D2HGDH, RNPEPL1, FHOD1, RTN2, TOM1, MAP3K10, RNF123, TRIP10, NFIC, FHL3, CBX7, MEF2D, POLL, PLCD3, NLRX1, DENND4B, TESK1, SHARPIN, INTS11,
TMEM94, NFIX, PCIF1, RANBP10, CAMK2B, PLEKHM2, RAD23A, IPO13, ABTB1, CARM1, PDK2, PSMF1, MLXIP, CNKSR1, ULK1, CRAT, CUEDC1, MAP2K7, SP2, ZNF76, HSF1, GAMT, NPEPL1, DMTN, TAFAZZIN,
CCDC92, FBXO31, VPS4A, MAN2A2, ZNRF1, SCN1B, MYH14, RP11-343C2.11, CFAP46, TFEB, SPATA2, NATD1, TECR, TMEM143, GMPR, SLC29A2, KEAP1, METTL25B, FOXO4, LBX1, DEXI, FASTK, PRICKLE3, RXRA, COX6A2,
IQSEC2, TJAP1, SLC37A4, FXYD1, DYRK1B, SLC2A4RG, ASB10, EXOC3, ZNF358, ZNF784, HEXIM2, ADSS1, PNPLA7, MAF1, ZBTB47, RNF10, MAU2, ASB16, HOXC10, HAGH, KLHL38, KLC2, RASA4, TMEM201, CACNG6,
AGPAT3, SLC38A3, SLC6A8, NR1H2, IFRD2, FBXW4, SEMA6C, KIF1C, UCKL1, HECTD3, LRRC20, RNF31, SGF29, ZNF341, POU6F1, DBNDD2, NOL3, PRPF40B, MAP7D1, CLUH, SH2B2, ECH1, HEXD, TRIM7, RSAD1,
TMEM150A, STUB1, PROB1, ZER1, MOB2, STK25, DNAJC4, CBFA2T3, C19orf47, STIM1, PACSIN3, ZNF865, DVL1, FBRSL1, MAOB, SLC25A42, HDAC11, ZNF524, PPM1J, SLC25A28, TSNARE1, SBK1, ACADVL, DBNDD1, RASA4B,
SHISA4, PPP6R2, NHERF2, EEFSEC, DLGAP4, DGKZ, CACNG1, CCDC22, PEX5, MED24, AKT1S1, ARHGEF15, EEPD1, PGPEP1L, NEURL1, RGMA, DGAT1, PPP1R1A, C6orf136, ACADS, ARHGEF10L, TMEM8B, PATL1, STAC3, SEMA4D,
TEF, BAG3, KCNT1, KCNA7, MDH2, CHMP6, DHPS, CHCHD10, SLC35A4, GRK2, FLII, ST3GAL3, THRA, ORAI1, LRRC14B, UBAC1, GSTM4, TWF2, FUZ, CPTP, SPTBN4, DUSP26, AGAP2, FAM89B, PIGZ,
HSPB6, ATG9A, MYPOP, TUT1, CDK11B, MRPL38, GPIHBP1, MAPK12, ATP5F1D, ASB12, LSM10, IMPA2, RASD2, KCNJ12, TCEA3, RNF220, ECSIT, SYNPO, WDR62, KANK3, HIF1AN, USF2, MAMSTR, MAPT, CIROZ,
PNPLA2, NDRG2, ILRUN, SYPL2, PABPC4, HCFC1R1, DNAJA3, ARX, DECR2, HSF4, PHKG1, ZSWIM9, PMVK, MLLT6, FAM50B, TMOD4, UBL7, VWA7, TLE2, NFATC1, NAA80, PLPP7, LMO1, SSU72, GYS1,
DCUN1D2, ATP2B2, PGAM2, CACNB1, VPS52, PLA2G4F, TADA2B, FAM53C, USP19, MN1, OR7E47P, MYADML2, TLE5, ART1, SPSB3, YPEL3, EEF1A2, EPS15L1, PACS2, DYNLL2, SIRT3, TRAPPC9, NKAIN1, SYNGR2, MIB2,
TBX1, LDHD, RMND5B, ZNF592, QDPR, MBP, USP2, LGI4, PPP1R3F, MAST2, SCN4B, WBP2, ATG4D, SAMM50, RPUSD4, BTBD6, KCNJ11, SMDT1, GRIP2, CHRNA10, TMEM52, CA4, COX7A1, SLC24A3, ACO2
